Organism: Homo sapiens
Source: Alliance of Genome Resources disease annotations
Evidence codes: IEA electronic annotation

Associated genes (1):
- GSR (glutathione-disulfide reductase): marker via orthology, IEA based on Gsr (Rno)

Disease: hemorrhagic cystitis
A cystitis that is characterized by dysuria, hematuria and hemorrhage located in the lower urinary tract.
Identifier: DOID:0050859
Parent terms: is a cystitis
